Organism: Danio rerio
Source: ZFIN single-gene phenotypes, by affected structure or process
Aspect: molecular function

Genes whose perturbation gives this phenotype (1):
- insra (insulin receptor a): (increased occurrence) insra<ihb357/ihb357> ZDB-PUB-180814-17

Phenotype: phosphoenolpyruvate carboxykinase activity
Catalysis of the reaction: phosphate + oxaloacetate = phosphoenolpyruvate + CO2 + other reaction products.
Identifier: GO:0004611
Parent terms: is a carboxy-lyase activity
